Organism: Schizosaccharomyces pombe
Source: PomBase single-locus phenotype annotations

Genes whose perturbation gives this phenotype (17):
- amo1 (nuclear rim protein Amo1): amo1delta (deletion, Chromatin immunoprecipitation experiment) PMID:31883795
- caf1 (CCR4-NOT core DEDD family RNase subunit Caf1): caf1delta (deletion, Chromatin immunoprecipitation experiment) PMID:37279920
- clr3 (class 2 histone deacetylase Clr3): clr3delta (deletion, Chromatin immunoprecipitation experiment) PMID:39096900; clr3delta (deletion, Co-immunoprecipitation experiment) PMID:16246721; clr3delta (deletion, Chromatin immunoprecipitation experiment) PMID:41501458; 1 more
- clr4 (histone lysine H3-K9 methyltransferase (Suv39) Clr4): clr4-I418P (amino_acid_mutation, Not assayed or wild type, Chromatin immunoprecipitation experiment) PMID:28682306; clr4-W31G (amino_acid_mutation, Not assayed or wild type, Chromatin immunoprecipitation experiment) PMID:27648579; clr4-F449Y (amino_acid_mutation, Not assayed or wild type, Chromatin immunoprecipitation experiment) PMID:28682306; 1 more
- epe1 (Jmjc domain-containing protein Epe1): epe1+ (wild_type, Overexpression, Chromatin immunoprecipitation experiment) PMID:30573453
- hht2 (histone H3 h3.2): hht2-G13D (amino_acid_mutation, Not assayed or wild type, Chromatin immunoprecipitation experiment) PMID:41501458
- mcm2 (MCM DNA helicase complex subunit Mcm2): mcm2-2a (amino_acid_mutation, Not assayed or wild type, Chromatin immunoprecipitation experiment) PMID:39094566; mcm2-G221L (amino_acid_mutation, Not assayed or wild type, Chromatin immunoprecipitation experiment) PMID:39094566; mcm2-G221V (amino_acid_mutation, Not assayed or wild type, Chromatin immunoprecipitation experiment) PMID:39094566; 1 more
- mot2 (CCR4-Not complex subunit Mot2): mot2-C37A (amino_acid_mutation, Overexpression, Chromatin immunoprecipitation experiment) PMID:37279920; mot2delta (deletion, Chromatin immunoprecipitation experiment) PMID:37279920
- mrc1 (claspin): mrc1delta (deletion, Chromatin immunoprecipitation experiment) PMID:39094566; mrc1-784-788A (amino_acid_mutation, Not assayed or wild type, Chromatin immunoprecipitation experiment) PMID:39094566; mrc1-806-811A (amino_acid_mutation, Not assayed or wild type, Chromatin immunoprecipitation experiment) PMID:39094566
- mst2 (histone acetyltransferase Mst2): mst2-CDx2 (fusion_or_chimera, Not assayed or wild type, Chromatin immunoprecipitation experiment) PMID:39096900
- pds5 (sister chromatid cohesion factor Pds5): pds5delta (deletion, Chromatin immunoprecipitation experiment) PMID:31278118
- pob3 (histone H2A-H2B chaperone, FACT complex subunit Pob3): pob3delta (deletion, Chromatin immunoprecipitation experiment) PMID:31883795
- raf1 (CLRC ubiquitin ligase complex WD repeat subunit Raf1/Dos1): raf1-R576H (amino_acid_mutation, Knockdown, Chromatin immunoprecipitation experiment) PMID:41501458
- rix1 (ribosome biogenesis protein Rix1): rix1-E414K (amino_acid_mutation, Not assayed or wild type, Chromatin immunoprecipitation experiment) PMID:31883795
- swi6 (heterochromatin (HP1) family chromodomain protein Swi6): swi6-115 (amino_acid_mutation, Not assayed or wild type, Co-immunoprecipitation experiment) PMID:16246721
- tor1 (TORC2 serine/threonine protein kinase Tor1): tor1delta (deletion, Chromatin immunoprecipitation experiment) PMID:41501458
- ubc4 (ubiquitin-conjugating enzyme Ubc4): ubc4-G48D (amino_acid_mutation, Not assayed or wild type, Chromatin immunoprecipitation experiment) PMID:41501458

Phenotype: decreased histone H3-K9 trimethylation at silent mating-type cassette during vegetative growth
A cellular process phenotype observed in the vegetative growth phase of the life cycle in which the trimethylation of lysine at position 9 of histone H3 in silent mating-type cassettes occurs to a lower extent than normal.
Identifier: FYPO:0005845
Synonyms: decreased histone H3 K9 trimethylation at silent mating-type cassette during vegetative growth; decreased histone H3-K9 trimethylation at mating-type region heterochromatin during vegetative growth; decreased histone H3K9 trimethylation at silent mating-type cassette during vegetative growth; decreased histone H3K9me3 at silent mating-type cassette during vegetative growth; decreased histone lysine H3 K9 trimethylation at silent mating-type cassette during vegetative growth; decreased silent mating-type cassette histone H3-K9 trimethylation during vegetative growth
Parent terms: is a decreased histone H3-K9 trimethylation during vegetative growth; is a abnormal histone methylation at silent mating-type cassette during vegetative growth
